Gene list: GOBP_POSITIVE_REGULATION_OF_RECEPTOR_SIGNALING_PATHWAY_VIA_JAK_STAT
Species: Mus musculus
Database: MSigDB 2026.2.Mm, GO biological process
Description: positive regulation of receptor signaling pathway via JAK-STAT
Exact source: GO:0046427

Members (67):
Il5, Ep300, Prl3d1, Il12rb1, Prl2c2, Il10ra, Hes5, Prl7a2, Prl2a1, Prl3c1, Pibf1, Prl2c3, Lep, Prl8a6, Prl2c1, Tyk2, Cyp1b1, Prl6a1, Gh, Prl3d2, Il7r, Tlr2, Stat1, Calm2, Prl7c1,
Usp1, Agtr1a, Il3, Hes1, Il12a, Prl2b1, Prl2c5, Calm1, Prl, Prl5a1, Ptk2b, Crlf3, Il6, Agap2, Adipor1, Il23a, Prl3b1, Calm3, Cxcl5, Stra6, Wdr48, Erbb4, Notch1, Cntf, Prl8a9,
F2r, Prl7a1, Prl4a1, Il12rb2, Ghr, Cpap, Prl7d1, Kit, Prlr, Il12b, Jak2, Il10, Il23r, Prl8a8, Camk2a, Prl7b1, Il10rb
